ESCRT I complex
Bos taurus, Gene Ontology annotations

An endosomal sorting complex required for transport. It consists of the class E vacuolar protein sorting (Vps) proteins and interacts with ubiquitinated cargoes.

Identifier: GO:0000813
Parent terms: is a ESCRT complex; is a membrane protein complex; part of endosome membrane
Aspect: cellular component
Evidence codes: IBA biological aspect of ancestor; IEA electronic annotation; ISS sequence or structural similarity

Genes annotated directly (7):
- UBAP1 (ubiquitin associated protein 1): part of, IEA; IBA
- VPS37B (VPS37B subunit of ESCRT-I): part of, IBA; IEA
- VPS28 (VPS28 subunit of ESCRT-I): part of, IEA; ISS; IBA
- MVB12A (multivesicular body subunit 12A): part of, IEA; IBA
- UBAP1L (ubiquitin associated protein 1 like): part of, IEA; IBA
- VPS37C (VPS37C subunit of ESCRT-I): part of, IBA; IEA
- VPS37D (VPS37D subunit of ESCRT-I): part of, IBA; IEA

Genes annotated directly: part of, IEA (4):
- DIAPH3 (diaphanous related formin 3)
- LOC786363 (tumor susceptibility gene 101 protein)
- MVB12B (multivesicular body subunit 12B)
- VPS37A (VPS37A subunit of ESCRT-I)
